Relations of Homo sapiens NPR2 in curated interaction databases, through Pathway Commons

NPR2 interacts with CDC37 (IntAct) [PMID 25036637]; HNRNPH1 (BioGRID) [PMID 26760575]; HSP90AB1 (IntAct) [PMID 22939624]; MOV10 (BioGRID) [PMID 22658674]; NPPA (BioGRID) [PMID 1309330, 1660465, 1672777]; NPPB (BioGRID) [PMID 1309330, 1660465, 1672777]; NPPC (BioGRID/HPRD) [PMID 1309330, 1660465, 1672777, 12709393]; NUMA1 (IntAct/BioGRID) [PMID 30021884].